Gene list: Transforming growth factor-beta, C-terminal
Species: Homo sapiens
Database: Harmonizome dataset InterPro Predicted Protein Domain Annotations
Link: https://www.ebi.ac.uk/interpro/entry/IPR001839
Set type: protein domain
Association: protein-protein domain associations by sequence similarity to domain signatures
Measurement: association by computational motif search

Genes (37):
AMH, ARTN, BMP10, BMP15, BMP2, BMP3, BMP4, BMP5, BMP6, BMP7, BMP8A, BMP8B, GDF1, GDF10, GDF11, GDF15, GDF2, GDF3, GDF5, GDF6, GDF7, GDF9, GDNF, INHA, INHBA,
INHBB, INHBC, INHBE, LEFTY1, LEFTY2, MSTN, NODAL, NRTN, PSPN, TGFB1, TGFB2, TGFB3
